Eccrine Epithelioma
Homo sapiens, Harmonizome dataset DisGeNET Gene-Disease Associations

Link: https://www.disgenet.org/browser/0/1/0/C0346027
Set type: disease
Association: gene-disease associations curated from genetic association studies
Measurement: genetic association by data aggregation from genome-wide association and other genetic association studies

Genes (7):
- CDKN2A (cyclin dependent kinase inhibitor 2A)
- CDKN2B (cyclin dependent kinase inhibitor 2B)
- EGFR (epidermal growth factor receptor)
- KRT19 (keratin 19)
- PLIN2 (perilipin 2)
- SOX10 (SRY-box transcription factor 10)
- TP53 (tumor protein p53)
